Phenotype: decreased amacrine cell number
Species: Mus musculus
Database: Mouse Genome Informatics, Mammalian Phenotype annotations of single-gene genotypes
Description: reduction in the number of one of the three types of interneurons found in the inner nuclear layer of the mature retina
Identifier: MP:0008106
Synonyms: reduced amacrine cell number
Parent terms: is a decreased sensory neuron number; is a abnormal amacrine cell number
Child terms with annotated genes: absent amacrine cells (3)

Genes whose perturbation gives this phenotype (9):
- Agtpbp1 (ATP/GTP binding protein 1): Agtpbp1<pcd>/Agtpbp1<pcd> PMID:21824473
- Barhl2 (BarH like homeobox 2): Barhl2<tm1Gan>/Barhl2<tm1Gan> PMID:19339595
- Bhlhe22 (basic helix-loop-helix family, member e22): Bhlhe22<tm1Gan>/Bhlhe22<tm1Gan> PMID:17092954
- Epor (erythropoietin receptor): Epor<tm1.2Jtp>/Epor<tm1.2Jtp> PMID:32093902
- Foxn4 (forkhead box N4): Foxn4<tm1Xia>/Foxn4<tm1Xia> PMID:15363391
- Lamb2 (laminin, beta 2): Lamb2<tm1Jrs>/Lamb2<tm1Jrs> PMID:17711601
- Ntrk2 (neurotrophic tyrosine kinase, receptor, type 2): Ntrk2<tm1Rohr>/Ntrk2<tm1Rohr> PMID:10516311
- Prdm13 (PR domain containing 13): Prdm13<tm1.2Tfur>/Prdm13<tm1.2Tfur> PMID:25995483
- Slc25a46 (solute carrier family 25, member 46): Slc25a46<atc>/Slc25a46<atc> PMID:28376086

Further genes annotated to more specific terms (3):
- Ptf1a (pancreas specific transcription factor, 1a)
- Gdf11 (growth differentiation factor 11)
- Rorb (RAR-related orphan receptor beta)
